RCAN3
Homo sapiens, miEAA, miRTarBase mature

microRNAs (30):
- hsa-miR-1224-3p
- hsa-miR-1260a
- hsa-miR-1260b
- hsa-miR-15a-5p
- hsa-miR-15b-5p
- hsa-miR-16-5p
- hsa-miR-183-5p
- hsa-miR-186-5p
- hsa-miR-193b-5p
- hsa-miR-195-5p
- hsa-miR-3170
- hsa-miR-3192-3p
- hsa-miR-424-5p
- hsa-miR-4502
- hsa-miR-451b
- hsa-miR-4755-3p
- hsa-miR-4762-3p
- hsa-miR-497-5p
- hsa-miR-5006-5p
- hsa-miR-532-3p
- hsa-miR-532-5p
- hsa-miR-548e-5p
- hsa-miR-5583-3p
- hsa-miR-564
- hsa-miR-6507-5p
- hsa-miR-6742-5p
- hsa-miR-6749-3p
- hsa-miR-6767-3p
- hsa-miR-6838-5p
- hsa-miR-6855-5p
